Organism: Homo sapiens
Source: Harmonizome dataset TISSUES Curated Tissue Protein Expression Evidence Scores (part 2 of 2)
Set type: tissue
Association: protein-tissue associations by integrating evidence from manual literature curation
Measurement: association by literature curation

Genes, continued:
SACS SEC31A TMEM163 EDA SPG21 CLEC6A SLC39A14 PIF1 NAPEPLD TPI1 SERPINF2 INTS8 FOXH1 SUCLA2 MAFF SMYD2 CUL4B CD38 LOXL2 CRYBG3 NDUFA12 SARNP SLC38A6 SEPTIN4 NHERF1
HJV IGHA1 C4A SLC12A2 SLC4A10 ACTR3 VWF SDHB FGB MICALL2 NMRK1 TP73 HPS6 SLC13A1 ZBTB44 THUMPD1 GNAL EIF4ENIF1 RGS3 ETV4 GSTK1 CFAP410 GAST RAN DDAH1
NFS1 BRI3 RIC8A BACE2 DNAAF5 TBC1D4 FIG4 MCM10 DLK1 GOSR1 PPT1 MICAL3 KYAT1 WDR7 AFM STARD4 IGFBP1 PPP1R21 CALCR SLC35F2 ZSCAN9 BIN2 DNASE1L3 GXYLT1 FBN1
DPH2 ZNF670 NAA35 PRUNE1 ZNF564 VARS1 TBC1D22A HCK GPNMB SNRNP35 HEG1 EMILIN2 DGKD FBXW4 TUBA1B LGALS1 RARRES2 MAGT1 RASGRP2 ALKBH5 RWDD3 MKLN1 COL3A1 PPA1 S100A5
GNPDA2 CDC20 CYP4F12 KLK6 RBM10 ZNF394 TMEM139 TMPRSS6 TRIM56 EMCN SERPINA5 MYOM3 CNOT11 ADH4 PA2G4 MUC2 STK16 GNB2 GCC2 PSG4 MTIF3 OXCT1 GC MUC5B HDGF
TRIM6 FOXA3 HLA-DPB1 KCNN4 GIMAP8 SLC35H1 PSG9 HLA-DRB5 APOA5 MRPL50 AFAP1L2 ADGRG6 PKN1 ITGA2B NRAS DDX51 XRCC6 CLEC17A S100A4 RPL9 FGD5 HOGA1 MASP2 ZNF575 ETS2
TBC1D10C GAMT CLPS KHDRBS2 DHH ARHGAP32 CIMAP1D TUBA1C KRR1 LEAP2 CYP21A2 CYRIB TAFA1 NDUFB1 FSTL1 CSF1 UPK3A DNALI1 EVC2 CBS NCK1 PRDX5 RANGAP1 CTSO ZNF195
GTF2I CDH13 PEX19 LGALS2 PEX11B SLC44A4 FDPS TMED6 SNX3 NRP1 RUBCN CTRB1 PAMR1 CALM3 MARCHF4 TRIB1 VASP CSTPP1 GTF3C6 CCDC14 SNTA1 ATP6V1E1 HSPA1A ARL6IP5 RHOT2
MED12L SH3D19 CARD10 MEP1B SLC26A6 KCNE4 FKBP10 PTPRK ITGB6 MMP12 HMBS LIPH NAGPA YWHAE BCOR EFNA3 RPS11 CFB MECP2 PODNL1 MYH11 CYP4F3 CTNNA3 ITSN2 UIMC1
ETV6 PSMC5 SLC15A1 AGXT ZNF135 ME1 ETNK2 CACNB3 TEF ANXA8L1 EMP3 USHBP1 VIL1 PHF5A MCCC2 MTUS2 CSTF3 MDH2 HDAC5 CEACAM8 CD55 KLKB1 PPP2CA NELFE COL18A1
SLC12A8 ALPG H3C10 HYAL1 SLC10A2 CYP20A1 CHCHD1 DNASE2 NCOR2 NKRF PLCL1 B3GNT1 PPIA CEACAM7 MSTO1 PSMD1 DPH5 SLC19A1 EIF3J HEMGN CCL14 ACVR1B FMO4 EIF2B4 MPO
BCL2L11 RSBN1 EIF3K H3C13 SMARCAD1 H2BC10 BOLA1 ARMCX4 BBS4 TASP1 GALNT12 NNMT ARMCX3 RHAG PDGFRL UROC1 ASB4 EPCAM ADGRL4 ANXA10 ZNF438 PFDN2 BMP4 WDR44 ABCA5
NPC1L1 FZD7 CDK5RAP2 GTF2IRD1 ASB13 CPS1 OTUB1 CC2D1A IFNW1 EFHB ANKRD13C POU3F2 FDXR NAA16 TOMM34 TM4SF18 MMP19 DAPP1 UCP2 HBS1L SCP2 LY9 ZNF555 B3GNT3 TP53I11
PXYLP1 ACSL5 SLC37A4 CENPQ SLC25A40 SYNE1 GPHRA TMCC1 ISL1 CD5 POU2AF1 TJP1 SERPINA9 CSRNP1 HDHD5 QPRT CASD1 BTBD2 KIR3DX1 ALKBH1 SERPINA7 FCN2 HIPK2 VASN RSRC1
SLC22A8 ABCB6 POU2AF3 RNH1 TCEA1 ACTL6B AIG1 DHRS7B SKP2 FOLR1 AKR1E2 KLHL21 MYLK3 FAM171A1 NOC3L NT5C3A ZNF322 PHB1 KATNBL1 SIRT2 TFF2 HDAC10 ASAP3 NEK2 STN1
HSD17B13 LAGE3 VAPA TRAT1 GNE C1QB ATP1A4 MCF2L2 ARL3 PRSS22 BANK1 SCARB2 ZNF710 ETFA RNF213 APTX FUT6 ZNF345 SLC26A1 MICAL2 TOR1B MBTD1 BCL2L14 GYS2 GLP2R
APLN CHD7 YIF1B NAGK ALDH1A3 ZNF141 RIN2 MOB3C SEC14L1 HIBCH LAG3 MTFP1 CRELD1 CCR4 CMPK1 ZNF271P MRAS NSUN3 CRB3 HPX FBXL12 ZNF483 TBC1D25 CCHCR1 SGIP1
TEK GJB2 PSPH ZNF215 GNA12 LYST DBR1 ACTA2 PTPMT1 EMC2 MB21D2 SRSF9 MGME1 SGMS1 SUN2 MMRN1 NKX6-1 SLC60A2 ADH7 ASNSD1 GYS1 AKIP1 UGT3A1 RGN ST7
FASTKD4 SULF1 MS4A6A SRP68 SNORA29 PFDN6 MEAK7 SSB OSGIN1 ERH PCGF5 UBE2W LBP MBOAT7 AHNAK SPN MANEA NCSTN ABCC10 NECTIN4 CNN3 CERKL BLVRB BIRC3 NAALADL1
PDE8A LPGAT1 TP53I13 SPP1 DNM3 STARD10 RELN PSMD2 RPS4Y1 MDP1 SCNM1 MLF1 HMGN3 ACE2 CLDN1 TMEM80 MARS2 SULF2 MVB12B KLRC1 HNRNPA3 GLB1 PLA2G5 PON3 RAMP2
TAF10 PCLAF REN COQ10A ENO2 SLC22A6 LRTM1 EBI3 TGM2 WNT5A MAP1B TTC3 SDHA GZMK SH3BGRL ASL SLC3A1 CLTC DDX24 HOXD9 METTL5 RPL36 PIGK TMEM184A LY86
AKR1B10 PLEKHA1 SYPL1 AKR7A3 COL4A3 HSPA1B DOCK6 TMEM254 AP4M1 LZTR1 CPSF6 HSPA5 PHF11 BICDL1 TMEM214 TM9SF3 CNNM2 RAB24 MMUT RNF135 MLC1 CYP4F2 FN1 PCM1 DPYSL2
ETV7 SGCE CD79B BOC COA5 UBD C19orf12 A1CF TTC5 AMMECR1 NME6 TFAM SNX24 MSRB3 HTR2B ADCY10 ZSCAN18 IL4I1 PIK3AP1 TCF21 AKNA TUBD1 MTAP PRKCG C11orf52
UBQLN4 RGS18 LILRA4 LARP4 POLR2J ADIPOR2 C18orf54 AGTR1 ST13 VNN3P SNRPG CMC1 RXRA MYL7 CDADC1 PPP1R7 PSEN2 PLAAT3 ATP7A MTMR8 LSM14A ZKSCAN1 DPP4 COLEC11 RTL4
FOXF1 LIMK2 RANBP2 DLD ACO2 FMO3 TCF7L2 COL4A4 TNFRSF1A GSTO1 MRPS5 AOC3 OGFOD2 STX8 PDGFRA PTGIR ANO6 GALNT11 GLMP CMTM4 NBEAL2 SLC9A2 MGST1 ENTPD8 SPECC1L
MRM3 SYAP1 MED6 KIF24 HLA-E EPHX2 HNRNPA0 PODXL H2BC17 OLFML1 ZNF397 LRRFIP2 PDE5A MCRS1 DUSP19 RASAL3 KCNJ13 LAMB1 APOA2 TMOD2 MED1 ELP2 CTAG2 AP3S2 ECI1
ORMDL3 HNRNPA1 RINL PRAG1 ISOC2 ZNF644 B3GALT5 UTP18 NSMCE1 CD1D LIF GALNS CNIH1 ANGPTL3 SENP8 GAPVD1 CHMP5 BTNL9 FKBP14 UBE2D2 H2BC18 TBCD SKAP1 LRRC59 IFNAR1
HNRNPL PCBP1 PDZK1IP1 ERGIC3 JAK1 APOBEC3D LRRC8A SLC10A7 ABHD6 ESRP1 ERLIN1 COQ2 ZNF616 FARS2 SHARPIN PPM1B ORM1 ARSD MCM8 MYO1A NOXO1 GYPC AQP1 BRWD1 SMU1
CHRFAM7A PRSS53 IGF2 ZMYND11 DISP1 RPL37 PRKAR2B KAZALD1 CDC40 HDDC2 KLHL7 DLC1 FBXW5 MCEE PAWR ALDH18A1 MUC12 SCARB1 NR5A1 TLR10 ZNF136 KCNK5 IDH1 IL17RC CEP76
F11 USP54 TIMM50 SERPINC1 TMEM132E SF3A3 TCEAL3 EEF1AKMT3 ZNF669 CINP TMC6 LMO2 NSMCE3 COL6A6 REG1A TRIP10 ABCC6 ZNF407 SSUH2 UBL5 RP1L1 PSD3 RREB1 REG3G TNPO1
GREM2 BBS12 LPAR2 ATG4A UQCRC1 IGFALS VRK1 SPPL2A TMEM134 SBNO2 SCML1 FUBP1 ELMOD2 TCF7 IDH2 AMBP SKIC2 GK ZNF250 ATP6AP2 ACTB ACY3 PDK1 SLAMF7 CATSPERZ
UBA52 TMPRSS15 GGT2P PGS1 P2RX4 FGF9 INO80D SNRNP200 KRT14 FYRD1 SZT2 SRP72 DNAJB4 ZIC1 MYO15B CHST15 DPYS ZNF302 EIF3M SREK1 TGS1 LIPF SSX4 ASCC2 ADK
CBLC KCTD5 GUCA2A RNF115 C17orf78 TMEM106A NOP2 C11orf87 UBAP1 FTSJ3 CEP290 ATP1B2 GPRC5C SART3 CCDC3 PSMB2 IKZF3 LMAN1 TERF2 SDHC PTPN4 YRDC AHCY PDXP PTTG1IP
CHCHD5 HYOU1 SEC14L2 ZNF573 ZNF789 COX5A CXCL11 POSTN FEZ1 MDK CLMN VEPH1 SLC22A9 MCMDC2 KCNV1 INPP1 NEK6 CARNS1 PLA2G15 CCDC91 DNAJC5 SNRPN GEMIN8 FANCG PGGHG
SLMAP CLIC3 CETP FOXI1 FLOT1 ICAM1 TGM1 MTHFR NKX2-3 ADGRF1 SNORD118 CLIC6 PTPRU KIF21A RSRC2 SLC39A7 SEPTIN1 RPN2 TRMT10C TAGLN3 ARHGAP26 ABCB8 CIDEB DENND1C ASPHD1
HMCN2 WDR5 RNF128 STOML2 KLK1 SLC41A3 SEMA4B CD59 ZNF766 UBE2K ARL15 AP3B1 ZDHHC3 SUCLG2 OGFR PLXNB2 TSEN34 LTBP3 BCL2L1 CREB3 COL4A6 GBP6 VAPB ANO9 DGCR8
CHTF18 CEP192 NLGN1 FSCN1 ARPC1A ASS1 EEF1A1 BIVM STK32A SPAG9 NEK10 SIRPB1 ANTXR1 NME1 TWF2 LRRC32 PNN PIGR TSFM CD151 WFDC2 LASP1 MRPL38 PEX5L TRIM45
HTR3A TMEM143 PROM1 CPE H2BC14 MSX2 USP21 TMEM86A NTMT1 PCGF2 TMPRSS9 LGALS12 PGGT1B SNRPA1 RNF24 SORL1 NOL3 USF1 IL6ST DDX42 ADSS2 KLF6 SLC10A6 C5orf15 F7
NOXA1 TM4SF20 PLEKHB1 GRB7 FSTL4 CLDN2 REL GSTT2B RBBP4 F2 ATPAF1 CDH1 GCNT3 ICE2 RGS2 BNIP1 PNPLA7 CMYA5 FOS HAO2 CPB1 ABCC8 MLX CRADD CALCA
PDCL3 STAT3 NAA15 NDRG3 ODAPH TMEM50A HLX PUDP CHN1 C1RL GLA RPS2 GRWD1 SLC25A37 LGALS9C ABAT SLC22A3 FUZ ZNF155 CCDC90B TERT STX16 TAP2 GPN3 OPRD1
H2AC13 A4GNT PRCP ZBTB18 RAB3GAP2 ZNF740 IDH3A CDC7 SEPTIN5 AKAP5 ZNF112 PARK7 ARL1 GLI4 ELMOD3 GRB2 CANT1 UVSSA KNG1 ACTR8 RNF40 ASB8 JUND PLTP ISG15
FER1L6 PARD6A HRG CDC73 ST6GALNAC6 NPIPB3 ZNF816 GALR1 ACTR2 WDR48 SLC22A13 STXBP6 TINAG ENG GSK3B MYO9B TMEFF2 CACNA1D MAGEC2 CD2 IGBP1 TREH SLC30A4 MGAT1 CMA1
CCN4 EXOC3L4 DNAH1 LRAT BAG1 ENGASE CSDC2 ITFG1 TATDN1 POLK TNFSF13 LTBR L1CAM FTL NCOA7 IER2 PAXBP1 LAMTOR3 HTATSF1 CA5B TP53RK SMIM3 MRPS15 PPME1 LEO1
ELOVL1 CRHBP XAB2 TOR1A IL1RAPL2 MOB4 SHPK PRAP1 CRLF3 EPHX1 TMUB1 KCNS3 RUFY3 SMARCD2 NBN SNX33 WDR55 TRPV1 ACKR5 DPP9 EHHADH CAPZB TNFSF12 NUGGC NFATC4
NEK1 NIBAN1 SRD5A1 RPL26 KIAA1191 RLIG1 HERC6 SLC22A16 MAP7 ZSWIM4 GYG2 ACP6 CA2 ARL6IP6 CBX1 TIGD6 CERS2 AURKAIP1 PLA2G2A PSMC2 HMGN1 HCAR2 NR1I3 TRIM39 ZNF444
GDI1 BCHE CLIC5 MTHFD1 RHNO1 CIAO3 DMRTA1 ZNF552 SAV1 CRABP2 TAOK3 PEMT ARID5B EYA1 OCLN CAAP1 TNFRSF11A BCL7B AOAH CRIPT AIFM3 NELL2 GPR107 PMS2P3 OVCA2
INF2 GOLGA2 ARHGAP5 MAPK8IP2 OTUD4 TNXB RDH11 CYP4A11 SLC16A1 HGF YWHAG PLEK CNPPD1 PFKP SCIMP HTR3B STK17A TRIM46 BEST2 CNN1 CAD MCTP2 ADRA1A GPER1 NPC1
HNRNPH3 EIF4EBP1 SLC5A9 CRLS1 GBP4 PAX4 NKAP BLK TMEM245 CMTM5 ZNF567 FKBP9 RB1CC1 TRIB3 SLC27A6 AVEN PCID2 RPL5 CISD1 RPS14 CD70 WBP1 SLC60A1 CACUL1 MRPS12
RPRD1A ASPA ALKBH6 NLGN4Y KAT14 CDC42EP2 DEDD RNLS AGTRAP HLA-B RDH12 LRG1 DHX33 STMN2 UQCRB HLA-A PTP4A1 MANF PLSCR1 KLHL6 SLC2A10 TLE2 AKR1C4 ZNF142 RPL27
SUPT20H IL23A GPA33 PLCG2 NRXN3 GTSE1 TSKU TSPAN13 PEPD COLGALT1 PBX3 TCIM EIF3F DCAF16 POPDC2 MYL6 ATP1B1 FETUB SMR3B SLC44A3 MTHFD2 CDC42EP4 PRSS3 ZNF576 RNASE3
NPEPL1 TRPV6 EIF2A CTSW INPP5J SDCCAG8 PTGFRN TET3 TADA3 PUS3 FCRL4 RPN1 INSC HGFAC CZIB CFHR3 SUGT1 TMEM175 RPL24 LPP CREB3L3 EFNA1 CGGBP1 ATP5F1A GTPBP4
KCTD9 GALC SLC22A12 CIDEC XYLB CNDP2 INSRR TFB2M SPRED3 DHRS4L2 SLC5A2 RAB5B SND1 TIMM8A B3GALT1 DCAF10 TTC38 FEM1A FNDC3B INHBE ABCG5 NDUFA9 GSTA2 JDP2 CXXC1
ETFB S100A14 MPHOSPH6 RNF185 FAM151A TM9SF1 CHMP6 RNF31 ZNF827 SLC34A3 BFAR DHX32 PNPLA1 ARL4A CWC15 ATL3 ZNF507 UBE2S RALGPS1 PLGLB2 DHRS12 SLC35B4 GZF1 CADM2 STX12
GUSB ZDHHC14 IL15 TAF1A MRPS11 PROCR CPPED1 NOTCH2NLA NFATC2IP MET PLEKHH3 FAM3D NFASC PPM1A SCN5A RAB3IL1 DPP8 SIAH1 BSND PYGL TYW1 KLRC2 TTPA LSM3 ARL14
CYB5B PPP1R16A PRMT7 PTPN18 TMEM260 TRIM39-RPP21 MZT2A SLC30A9 SEC23A TMEM45B NAP1L2 FGA PMM2 SCG5 CASC3 PGA4 CHD8 SLC22A15 SPATA20 ATL2 ZFR MLPH IMPA1 PAIP1 FRMD8
MPV17L SRSF6 MAGEF1 CD22 PPP1R26 C2CD2L MAL2 C4BPB ZNF774 CRIPTO ZBTB17 MS4A10 TRIM31 C16orf54 SCRN3 NXN ACSM2A RBM26 PDK2 ABCC3 WRAP53 ZNF558 TRIT1 WDHD1 ITLN1
DMRT3 SYNE2 LARP1B MOCOS CCL7 REG1B UGT2B7 CISH SPINK8 PCNX1 LRRC19 CNOT12 CACNA2D1 MOGAT1 TBL1XR1 COQ6 BABAM1 PGRMC1 ADRM1 SLFN11 HMGB1 CACFD1 FZD4 CHURC1 CDCA7
VDAC1 NCKAP1L S1PR4 NPR3 JPT2 JMJD6 CGAS MAPK13 SEMA4D MBLAC2 PTPN23 TRIM41 ITIH4 RPS6 SHISA5 KCNK15 PGRMC2 NONO PEX2 CDO1 SGCA GLYATL1 JKAMP CPVL XYLT2
ZG16 RAB6C MAP3K11 GADD45B PNO1 MTMR14 ZNF24 UMPS PRMT2 TMEM174 SLC66A3 DPCD GIPC2 VPS4B SHROOM1 PCDH18 YWHAQ MGA ARHGEF26 HLCS FAM13B ATP6V1A PTGER1 RPS5 PCSK2
WWC1 RAB7A TSEN2 PAX5 HS3ST3B1 RFLNB INSR SEMA4A PGC ANXA9 MYORG GRAP2 DNAJB12 ABCC4 SDHD CACNA1C TSPAN17 CARS2 PLEKHA3 BPTF SUOX TRPM6 MMP25 PARP3 BNIP3L
U2AF2 MT2A SLC36A2 GPR180 QPCTL PPAT NPDC1 ACSM3 AP1AR SLC22A5 AP3D1 MARCHF6 ABCD1 VPS72 STAP2 C1orf198 PTPN13 CLNS1A RBM5 BARX2 PPT2 DCP1A SLC35A5 HERPUD2 MIPEP
GGT7 MAP3K8 ACSM5 FLCN ILF2 IRF7 OGT ZNF281 TMPRSS2 KLHL15 ITGAX EXOC3L1 ATAD3C PTPRB NCF2 FHOD1 PHETA2 SLPI UGT2B4 CRIPAK MOSPD3 B3GALNT1 EPAS1 PRMT5 TFG
ZNF213 CYB5R3 ABI1 MCAM REXO1L1P RNF20 ODC1 ANXA8 KISS1R IL6R ITCH CNNM3 PYCR1 CUL3 PRSS36 LGALS4 FAM3A TADA2A FBLN5 CTDSP2 TYK2 PAFAH1B1 CLU PARD3B ESYT3
MDM4 TLCD5 WDFY3 CYTH4 H3C1 SLCO1B3 CDH16 PMEL TGDS WARS2 SERHL2 HYI TMEM150C MYL1 CDX2 ACP2 CXCL8 RIT1 PEF1 C11orf68 SLU7 TIGD5 TBC1D23 PEX13 ENO1
PLA2R1 B3GNT6 PPP1CC KCNMB1 AQP12A TRIO PARVG NMUR2 PLCD3 ALDH8A1 CELF6 ESYT2 STX5 RAB1B DMAP1 TMEM60 FABP2 SMN2 TACR2 MALL SH3YL1 ZUP1 FOCAD LAMA5 CEP63
ALDOC TIMP3 FGF19 PERP PEAR1 FAM110B RAB39B SCAND2P FHOD3 RNF121 CCT5 TNS2 CEP57 VRK3 EGFLAM PIGG LPAL2 FBXO45 FOLH1 HES1 HCST LLPH GGPS1 CAV2 CALCOCO2
COL6A1 C3 SLCO1B1 CXADR SC5D CYB561D2 REXO2 LXN RBFOX2 ENTR1 ATRN TSPAN3 UPK1B VMP1 MYO7B MBTPS1 PVR NUFIP1 SLC22A2 TMPRSS4 STS CNOT1 IGF2BP3 ATAD3A IYD
RAP1A AHRR PMEPA1 POF1B TMEM9 BAHD1 DNPH1 ZNF608 GOT1 SMYD3 CDC42EP1 MC1R AP1G2 PPARGC1A PPARA SPTLC2 ZNF137P MRPS25 CD2BP2 GRB10 TMT1A ANKRA2 ZNF417 ARHGEF28 COCH
TYMS GLCE BCR MFSD2A SELENBP1 ALDOA FAS WDFY4 ELOVL5 SLC25A13 NTN4 APH1A FGFBP2 ACADVL BOLA2 FZD1 LRP2 GANAB ETNPPL ATP5F1B AHCTF1 LEMD2 RNF19B IL2RG BCL6
RIMS1 ALB LTAP1 RETREG2 SLC28A3 KCNK6 P4HA3 VMO1 RETREG1 P4HB CD53 SHISA4 TAGAP ERMP1 DEFA5 HAGH SNAP29 KCNK3 MMADHC ANKRD27 RNF167 BACE1 PORCN IDUA ATOX1
LAMP1 MAIP1 LONRF1 MCCC1 AQP9 H1-2 TMOD3 KAT2B AKAP7 NAA80 RRP36 BHMT2 ESRRA ERLIN2 WDR13 ZBTB20 ZNF221 CDK11A ATG4D DOCK5 CHGB CWC22 ICOSLG KDM4C VAMP4
ZNF133 MIR4315-2 RBPJ UBE2N POLR2A HTRA2 CAPN9 H3C12 ANKRD34B DDX19B GCC1 BSG LYVE1 FURIN PKD1L2 ALDH7A1 INTS11 SLC22A1 EEF1G POU5F1B NDE1 HPN APOL4 IGSF1 NT5C3B
KAT2A DYNC1I2 DDX20 ILF3 TRAK1 RBMXL1 RPL23 AK2 NRN1 PEDS1-UBE2V1 RBM41 NTN1 PJA1 GSTT2 ABCA7 SLC4A11 AK3 NQO2 GLE1 STEAP4 GPBAR1 GDA ZFP36L2 ATPSCKMT TC2N
NOB1 TMEM131 FAM3C ZNF562 PSMA3 SREBF1 METRN KIAA1549 PLS1 USP38 FAM174A ICMT SOD1 SEC16B ETFDH PPIH MUC21 CRCP SLC35D2 CYP3A7 TPMT PECR SLC7A11 EPS8L2 MIF4GD
COPS5 CCL18 URGCP PEX26 SH3BP1 ZHX1 SLC35D1 COASY RYR3 LARGE2 EMP1 KCNJ16 FRZB CAP1 CCDC88B IL22RA1 SLC17A4 RPS15 SERPING1 LRRC37B MYDGF NPAS1 RPP21 RUSF1 ARHGAP29
PCNP SLCO3A1 EGFL7 SLC38A11 RPL31 PLOD3 PITX1 NDUFA3 MATR3 LYNX1 DPYD PAF1 TMCO4 TCF19 PZP SEC11A NUP210 VRK2 IL7R MAPK3 LUM SUMF1 SLC7A6OS EVA1B DHTKD1
SIDT1 KLF3 ANO10 OLFM4 GON4L AZU1 SIK1 PTGES GMPPA STIP1 ZNF138 TMEM268 POFUT4 SCO1 ECSIT SPTSSA KLC3 ATP9A UGT2A3 CKAP4 CELA3A MPEG1 DNAJC19 PCYOX1 ARID1A
SASH3 GCA MFSD11 STARD3 GPR87 AMOTL2 ZNF542P ADCK5 COL4A2 GSTP1 NICN1 AS3MT MUC13 LIME1 DMRT2 CYP2A6 DDX1 THOC7 VIP ADHFE1 IL32 B4GALT7 ALG14 NCAM1 FPR1
PRR12 SEMA3G SPC25 ACBD4 STK4 SLC39A10 CBR4 ROBO4 TM2D2 CD302 HNRNPK DUSP21 ITGA7 SIGLEC1 SCN3A DNA2 CENPW NOS2 FILIP1L JAML HPGD CHORDC1 C16orf89 MRGPRD ACE
PPP1R13L TMC7 ZNF211 SLC9A1 POC1B FKBPL PSPC1 DNAJC25-GNG10 ANXA4 NOL7 TRIM6-TRIM34 CCKAR COMMD1 SLC2A2 SLC6A12 PLOD2 POGLUT3 ITSN1 CRYM RCN1 TMEM259 CYSLTR1 ILDR1 PGA3 SLC15A3
GDI2 CELA3B NUP37 FKBP2 TMEM205 S100A11 ASPH NR1H4 ZFYVE19 ATP4B GM2A MAP4 MYOT ENPP7 SPPL3 LEPR SMAP1 WFDC1 AIM2 NKAIN3 GTF2F1 PCMT1 PSMB4 PIK3R5 PHACTR4
PRPF31 SIGLEC7 CAND1 CCDC88C ACADS RAB23 GRK4 FBXO7 FOXA2 ACSS3 ACTR3B NDUFS5 RPL27A PNISR DYRK4 GLRX3 NDUFA13 RARB FOXL2 SLIRP MTFR2 MTTP CYB5R1 RNF34 NDFIP1
PMP22 DNAJB5 PITPNA ORM2 DIS3L GOLT1B GLS2 PADI2 WWOX PRSS8 COP1 CALD1 PILRA TFPI BORA SLC35F6 PCSK7 WDR82 SOX5 ST6GAL1 F13B HEPH DTL RRP7A GLT8D1
TMEM35A DDOST PTH1R MDM2 ATP8B2 CENPK MAD2L1 TFB1M PGM1 TLR1 COX7A2 MUC17 LRRC49 SNAPC1 PSMB10 RGL3 SLC35A3 HLA-DRA CD58 PPFIA2 RAB34 SLC7A7 ART5 MT1F KAT5
SLC14A1 B4GALT4 EPM2A TPST2 TOM1L1 MT1X PFN1 TMEM59 POLN KHNYN IRS4 MT1M CD63 CRTC3 BTG1 SP1 QSOX1 VAMP7 SULT1A4 TRPM7 OCIAD2 AHCYL1 CADPS2 ESAM CCL20
EIF2B3 OAT ZNF17 TRAF3IP2 UBXN1 ATP2A3 KNDC1 DDX3X SGCB NME5 C10orf105 ZNF574 DNAJC22 MR1 ELMOD1 AUNIP CLEC18C SLC17A1 TLE1 TNC STAMBPL1 RSL24D1 PDLIM1 TOMM22 ASMTL
THOC5 NEXN BRMS1 CPN1 CBLB LAIR1 SPATA13 CRTAP TKT CAPN1 GTF2H1 PLAGL1 MAPKAPK3 CCL22 ALCAM NUP98 GJB1 PFKFB1 ADCY4 GHDC ADAMTS20 RETSAT MEP1A FAM111A FIZ1
CTRB2 SH3BGRL3 AGTR2 EIF5B RBBP6 NRF1 GP9 RNASEK LIG3 CD177 SRPRB CPLX3 HSPH1 RORC WNK4 PMS2P5 SEBOX HSPB1 ANXA13 SNX16 PNPO COA4 TSPAN2 AHCYL2 BTN2A1
ZNF524 KALRN C2orf15 FCRL6 LTB PTGFR MRPL16 PTEN TNFRSF14 EBPL PNLIP PITPNC1 POP5 ANG CFP CREM TNFRSF13B KGD4 MEGF6 SNRK CWC27 PIGO F2RL1 PKHD1 ELF5
MRPL51 HOMER1 MEF2A STON2 NLRP3 EIF3L TEC LTF HCAR1 SLC39A3 SLC25A47 UNC13B CALCOCO1 DPY19L4 EME2 DCAF11 PYY PDE3A LYSMD3 ZMYM5 GPX1 ATIC PHACTR2 LAMA4 EPHB1
BTG2 TFDP2 TRAF2 NEK3 DECR1 H2BC4 DMTN NECAP1 CREG1 AP1S2 HRH2 CTNNA1 PC FERMT2 UBE2J1 PPA2 POLR1D ELF3 ACAA2 TUBGCP6 NUB1 FBP2 RPS16 PBLD LMBR1L
STMN3 TMCO6 NAPSA IARS1 DMRTC1 NIP7 ATP6V0D2 TRPV4 ACADSB MEST ABHD10 MIF RNF166 TXNDC15 RDH16 SH2D1B MCCD1 SERPINB6 EPO NSD2 MTARC2 UTP6 MPPED2 COX6A1 HDHD3
TGOLN2 PYCR2 PHYKPL OLA1 STAB1 HDAC8 ATP11B KLF13 FXYD4 MKS1 RBBP7 SLC9A8 NHERF2 KIAA0319L TBX6 DAO NANS FCMR ARHGAP8 NBPF12 HELB CKMT1A CSNK1G2 CRYAB MAN2B2
TACSTD2 H2AC16 AMY2A SMPDL3B FRMD3 RPA3 PEX3 TXNRD2 DEFB1 RPL6 IL1R1 CHCHD10 ZRANB2 TNPO3 MS4A7 DGUOK ADAMDEC1 UBTD2 GRTP1 GPR171 TPP1 LMNA TUBAL3 PLD3 GOLIM4
GGCX IFRD2 STRADB ATG7 KRT33B SLC35G1 APOC4 PRKAG1 CFAP251 ZNHIT6 SRSF5 TRIM47 HMCES ALDH1A1 HIVEP1 COPA HSPD1 LSR SMTN SLC25A16 ZSWIM1 NFE2 SOX10 TUBGCP2 TIMM17A
KPNA3 LIPC F11R RGS5 HOXB5 MAP3K9 USP48 RETNLB NECAP2 RNF10 ARMCX1 NAP1L4 H3C14 ANLN ADAR MOCS1 TMEM138 ARHGAP21 KCNMB3 BRF2 SDCBP SMCO4 VAV2 ZNF326 U2AF1L4
AKR1B1 SHROOM3 ALDH9A1 PTGES3 G3BP2 SCD TENT5A POFUT1 SLC38A4 TXNL4A RECQL5 ERG28 EIF3A AHSG ZNF563 CHID1 S100A16 SLC11A1 AMT XRN1 TNS3 PSG7 PPY LRPPRC FBXO30
ANKRD49 ZDHHC7 PDIA3 CTBP2 BCAP31 NUP50 ARMC9 CPB2 FDFT1 GDNF TRIM34 PLG CPT1C MYNN SIGLEC15 NKX2-5 CCDC167 TPTE HAUS6 WSB2 CD180 ESRP2 CABIN1 ARMC1 USP34
CAPZA1 ANP32B PDE10A IRF2BP1 PSG6 SCGB1A1 TOR4A GJB3 NRG4 DOCK7 TTC1 SEC24D DERL2 GPN1 SLC34A2 KLF16 OTC TTC19 UBE2T PTK7 MRM1 CXCR3 PNPT1 SVIL CALCB
RBP7 SCEL ZC3H11A KRT7 SLC19A3 SLC14A2 RPL7 NMRAL1 ZNF781 RIC1 IGF1 MRPL52 MYH10 PGLYRP4 SLC29A2 PEX11G VPREB3 ADTRP ADIRF APRG1 SLC35A2 ZNF180 NAIP PRKCI EMC3
BRAF ITPRIPL1 HNF1B NAGS VWA1 ELMO1 AHI1 GCH1 PNLIPRP1 PARP10 ERAP1 MUCL3 ACTG2 CCP110 SLC44A2 PIN4 RAB21 VSIG1 PARD3 CLEC4G ACTBL2 SRD5A2 C8A ZCCHC7 MSH5
DNAH6 SIGLEC10 INTS12 DIDO1 MTIF2 SLC2A3 RTTN ACACB ACOT2 TINAGL1 FRA10AC1 ENY2 NOX5 CRYL1 RUVBL1 SETD2 GNPNAT1 AKT1 CWH43 MREG CHGA CDK7 MAOA IGHG2 SLC17A2
RFK DENND2B RHBG PDAP1 MTHFS YKT6 DEPDC7 GP2 AAAS PDE7A CLCA4 ZNF248 SLC28A1 MGAT5 ALDH6A1 HNRNPDL AP1M1 LILRB2 FAF1 CCT6A RPL17 ZNF343 FBXO8 ZNF503 PAK4
ATMIN SELENOT CACHD1 GZMM UBB GPR142 UCKL1 RPS9 TLE3 NDUFB5 MYO1F SLCO1C1 SLC17A5 APOB ALPK1 SELENOS LPXN MAT2A GSTM1 ZNF217 PSME1 DPYSL5 SNU13 PIPOX INMT
UMOD ZNF527 SULT1A2 MAP2K2 KDELR3 ZBTB5 SLC7A5 KLHDC2 ATP5F1D IGHM G2E3 ATG16L1 SMPDL3A TDO2 LMBR1 P2RX5 FAM114A1 PRPF6 H3C11 EEF1E1 UBE2E3 HNRNPC MPZL2 HHLA2 XPNPEP3
ZNF212 NDUFV3 THAP10 DHX37 VSTM1 NCAPH TNFSF13B DEF8 AP2S1 ADGRG1 NOMO1 NSUN4 DERL1 TMEM248 MYSM1 SERPIND1 HEPHL1 LIMS1 GRN MIR4315-1 ATP5MG PCSK5 CLN6 KRAS PTPRA
GUCY1A1 SCNN1A DPM2 PTCD3 RBM4 ZNF143 CD163 TRAPPC11 TIGIT APPL2 COIL TNNI1 RASA2 MDH1 GATAD2A LONRF3 CARF ESF1 ABCA8 F10 DCAKD RNF32 KLHL24 STT3A ITGA9
TSHZ1 SLC28A2 SRSF11 STRN3 PLA2G4F HMBOX1 STUB1 ARHGAP33 ABCF2 COA8 CS MMP23B DCAF7 HNRNPH1 VPS16 SNRNP25 AMDHD1 UCK1 SUPT16H ARHGAP42 FBXO6 PRRC1 ANKEF1 KCNIP2 SLC23A2
CEACAM5 DDX31 EMC1 NBL1 TCEANC ARB2A PPP1R14D SP110 SESN2 ATP2C2 DENND3 GOPC NSFL1C DCN SNAP47 ITGAM STAU1 IL13RA2 EIF3CL EPC2 KERA AK5 SLCO1A2 ITGB2 SPCS2
APOL1 IRX2 NPC2 RPS13 NRBF2 GPRC6A CD274 LMF1 PARN LRPAP1 TMOD1 NAAA TSPAN4 PPM1K LRRCC1 PTGDR ERAL1 GSDMA RNASE1 WDR33 PCBD1 NCLN SDC1 RPS17 NTRK1
TACO1 KLF15 GCN1 PARP8 SPON2 POLQ GKN2 HMGCS1 ACOT4 CPA4 LEFTY1 FSTL5 RERGL HBA1 TSNAX EGFR ARPC4 CARD14 CPSF3 CFD TNNC2 SLC25A21 PGAP6 YIPF5 TOMM7
PDZK1 FER1L4 C1S ZNF414 GREM1 PRRC2C AKR1D1 DDX47 GNB3 CTSB RFESD DNAJC25 DYSF FCN3 G3BP1 PCDH1 PRPS1 TICRR KLB TRIM8 DNHD1 GUCY1B1 BCAP29 RAB31 RNF7
FGF13 ASPN TDP2 FITM1 LTA4H UQCR10 BCKDHA GPSM3 SP100 TRIM65 CHST12 RILP AGMAT MTCH1 PHB2 THNSL2 GLO1 LGALS9B GNA11 GNL2 ATP6V1B2 BBS9 RBM15 TSPAN1 ABHD12B
SMC2 PLEKHG4 RRP1 LYPD1 FIS1 F8A2 RBM33 SDS CRIP1 TMEM176A MGAM PYCARD AIFM1 ARHGAP9 CCDC92 SMIM8 PLXNA2 ASAH1 EHBP1L1 NAT14 NXPE1 RNASE4 ARHGAP4 CTDP1 SLC12A3
FZD5 CDCA8 FAM13A IGFBP4 APOC1 SERPINA1 FAM114A2 CYB5D2 AGL SLC25A17 MSTN PLK1 NUP85 AMOTL1 SLC71A2 ZNF335 CLEC2A GGCT DDT HSPA9 RHBDD1 SLC43A2 SAMD9 PLK2 GATM
NCEH1 VIPAS39 BHMT FRMD1 SLC6A19 ZNF462 ZFHX3 METTL8 KITLG MYL4 CHDH ZNF623 GLIS2 EHD4 H2BC7 ZNF200 ZNF154 C3orf52 TCIRG1 DUOX2 CDNF SKAP2 GPHRB ZBP1 ZNHIT2
COL17A1 RALGAPA2 SERBP1 NLRP2 PTPA HEXA NAT2 SNX8 SLC5A12 GPR35 CCDC136 USP5 LY96 RBKS POTEI APOBEC2 TMEM62 TUBA1A CHCHD2 UGT1A6 MBIP ANGPT2 FPGT LRRC47 HADHB
AHSA1 NECAB3 CRTC2 RCN3 ELANE ACADL MMP10 CUZD1 H3C4 ADGRA3 CDAN1 SLC7A9 CYP2C9 DUSP6 SF3A1 MAD2L1P1 ERLEC1 PARL URM1 PLA2G2D APEH IRF3 USP3 PHPT1 IFT38
PIK3R6 ABCA10 UBASH3B IGHA2 SLC25A36 TAX1BP1 SNF8 DUSP18 ASB3 FGG PCK2 TNFRSF10B CPNE2 ACIN1 TOMM40 TAF1B MYO1C LRRN4 SMOX SPR SLC39A9 MRPL11 U2AF1 PSMA4 SLC9A4
CA12 ACP1 E2F1 PSMD13 MTNAP1 DNM1L PGAP2 THRA HBP1 VPS45 F8A1 CYBRD1 SLC37A2 CPM NECTIN3 E2F4 GBGT1 SNRPF CD109 CHN2 NEK9 CIAO1 MIS18BP1 FOLR3 HP
P2RX1 STXBP2 SMIM7 FUT5 TNRC6A EDAR CLDN7 FMO5 PEAK1 SRP19 ITGAV RPS20 SIRPA PRKAA1 PAPLN NXPE2 ELOB HSP90AB1 GCG ERBB3 SLC25A29 CTSE KHDC4 FZD2 TLR3
PPP2CB CLDN3 CASP10 ARHGDIA MAD1L1 CYP2E1 PCP4 CRBN CSTF2 HAUS4 ASB11 ITGB1 MPP3 ACBD5 ZFTRAF1 EEF2 SLC35D4 HES4 NOX4 CLCN5 CYP2J2 DNAJC1 XDH ALAD RBMX
SLC19A2 QTMAN SDR9C7 PADI4 TESPA1 RBCK1 ARID2 RBP5 PPFIA4 REPS1 HBM KATNAL1 TIRAP LRRC25 GTF2H2C SF3B2 ZFAND6 GALNT14 TMSB10 CLRN3 PSG3 USP22 DHRS1 BCAR3 NCR3
TRMT2B IMPDH1 ABCC13 SLC16A4 ABHD4 LMBRD1 PDCD4 AHR ADAMTS5 NUDC CSNK2B BLZF1 DHDH AGT PPP1R3E RAB22A PTPRJ KYAT3 MUC20 CBFA2T3 IMMT AIMP1 IRF5 SDR42E1 SEC61A1
ZNF581 PAAF1 PMVK COX4I1 CBLIF ITGB5 TMEM161A ACOX2 GNAI3 CKM COL16A1 PSMB6 ZNF618 PTPN9 GALNT6 GPLD1 AFAP1L1 LAMC1 FMR1 MICOS13 SEC16A CASZ1 APLF POMT1 DHRS9
TYRP1 IL18 FUCA2 NEDD4L SLC4A9 LMO7

Gene set: viscus
An internal organ of the body; especially: one (as the heart, liver, or intestine) located in the great cavity of the trunk proper. (BRENDA Tissue and Enzyme Source Ontology, BTO_0001491)
